Organism: Homo sapiens
Source: GenCC gene-disease validity submissions

Genes (1):
- FOXI3 (forkhead box I3): strong (autosomal dominant, Ambry Genetics); limited (autosomal dominant, G2P) PMID:36260083

Disease: craniofacial microsomia 2
Identifier: MONDO:0958194
